positive regulation of cell cycle G2/M phase transition
Mus musculus, Gene Ontology annotations

Any signaling pathway that activates or increases the activity of a cell cycle cyclin-dependent protein kinase to modulate the switch from G2 phase to M phase of the cell cycle.

Identifier: GO:1902751
Synonyms: up regulation of cell cycle G2/M phase transition; up-regulation of cell cycle G2/M phase transition; upregulation of cell cycle G2/M phase transition
Parent terms: is a positive regulation of cell cycle phase transition; is a regulation of cell cycle G2/M phase transition
Regulates: positively regulates cell cycle G2/M phase transition
Child terms with annotated genes: positive regulation of G2/M transition of mitotic cell cycle (31); positive regulation of G2/MI transition of meiotic cell cycle (3)
Aspect: biological process
Evidence codes: IBA biological aspect of ancestor; IEA electronic annotation; ISO sequence orthology; ISS sequence or structural similarity

Genes annotated directly (6):
- Dyrk3 (dual-specificity tyrosine phosphorylation regulated kinase 3): involved in, ISS; IBA; IEA; ISO
- Atad5 (ATPase family, AAA domain containing 5): involved in, ISS; IEA; ISO
- Cdc25b (cell division cycle 25B): involved in, IEA
- Cdc25c (cell division cycle 25C): involved in, IEA
- Npm1 (nucleophosmin 1): involved in, ISS; IEA; ISO
- Cdc25a (cell division cycle 25A): involved in, IEA

Further genes annotated to more specific terms (28):
Cdc7 Rad51b Cdk1 Cdk4 Vps4b Rad51c Chek1 Mta3 Wee1 Wnt10b Rcc2 Rrm1 Rab11a Hspa2 App Dtl Pim1 Lmnb1 Camk2d Brd4 Stox1 Ccnb1 Sin3a Pbx1 Smarcd3
Fbxo5 Ccnd1 Rrm2b
